# IER3-AS1

Organism: Homo sapiens
Source: Enrichr library lncHUB lncRNA Co-Expression
Set type: genes whose expression correlates most with the named gene across public RNA-seq samples
Resource: https://amp.pharm.mssm.edu/lnchub/

Genes (100):
ETS2, PPIAL4C, TMEM265, SIRT6, CLIC1, FUT2, CIB1, FUT5, ARHGEF16, UCHL3, OVOL1, B3GNT3, IER5L, ARPC5L, FUT3, GALE, PMM2, PLK3, S100A11, CXCL1, PYCARD, CAPN12, BOLA2B, KCNK6, POLR1H,
JUNB, EPHA2, RNF223, KRT18, PPIAL4G, HES1, CLDN4, SH3BGRL3, GFUS, AGPAT2, VASP, PSMG3, IER2, TJP3, LSM7, MIDN, MAP2K3, TGIF1, BRMS1, FHL2, CNN2, SPATA2L, KRTCAP3, TSPO, EIF5A,
MISP, BHLHE40, PLPP2, MAFF, PPP1R14B, LIF, FOSL1, ZNF165, CIMIP2A, SMIM22, PPP4C, VPS37B, ZDHHC12, ARHGAP8, PRR5-ARHGAP8, UQCC2, EIF6, TMEM54, MST1R, SLC52A2, PKP3, DTX2, PUS1, BCL10, UBXN11,
TICAM1, R3HDM4, BOLA2-SMG1P6, BOLA2, EME1, PHLDA2, RAB25, S100A16, RPP21, ANXA2, ZC3H12A, IFITM2, CXCL3, GPR35, PIM3, LLGL2, SH2D3A, PRSS22, ELF3, ARRDC1, LAD1, IER3, KLF16, PLAUR, SHB
